Gene set: ADRA1 -> Prostaglandin Generation
Species: Homo sapiens
Database: Enrichr library Elsevier Pathway Collection
Set type: genes taking part in a curated pathway
Resource: http://www.transgene.ru/disease-pathways/

Genes (22):
- ADRA1A (adrenoceptor alpha 1A)
- ADRA1B (adrenoceptor alpha 1B)
- ADRA1D (adrenoceptor alpha 1D)
- CAMK2A (calcium/calmodulin dependent protein kinase II alpha)
- GNA11 (G protein subunit alpha 11)
- GNAQ (G protein subunit alpha q)
- ITPR1 (inositol 1,4,5-trisphosphate receptor type 1)
- KCNMA1 (potassium calcium-activated channel subfamily M alpha 1)
- MAP2K1 (mitogen-activated protein kinase kinase 1)
- MAP2K2 (mitogen-activated protein kinase kinase 2)
- MAP2K3 (mitogen-activated protein kinase kinase 3)
- MAP2K6 (mitogen-activated protein kinase kinase 6)
- MAP3K1 (mitogen-activated protein kinase kinase kinase 1)
- MAPK1 (mitogen-activated protein kinase 1)
- MAPK14 (mitogen-activated protein kinase 14)
- MAPK3 (mitogen-activated protein kinase 3)
- PLA2G4A (phospholipase A2 group IVA)
- PLCB1 (phospholipase C beta 1)
- PTGDS (prostaglandin D2 synthase)
- RAF1 (Raf-1 proto-oncogene, serine/threonine kinase)
- RASGRF1 (Ras protein specific guanine nucleotide releasing factor 1)
- RASGRP1 (RAS guanyl releasing protein 1)
